# spinal cord motor neuron cell fate specification (GO:0021520)

Organism: Danio rerio
Source: FishEnrichr library GO Biological Process 2018
Set type: genes annotated to a Gene Ontology biological process

Genes (9):
drd4a, mib1, mnx1, mnx2a, mnx2b, olig2, shha, smo, ved
